H3K36me3_bronchial epithelial cell_hg19_2
Homo sapiens, Harmonizome dataset ENCODE Transcription Factor Binding Site Profiles

Set type: transcription factor binding site profile
Association: gene-transcription factor binding site profile associations by binding of transcription factor near transcription start site of gene in cell line
Measurement: transcription factor DNA-binding by ChIP-seq

Genes (2126):
AARS1, AARS2, AATF, ABCB6, ABCC11, ABCF2, ABHD11, ABHD17A, ABT1, ACADVL, ACKR4, ACO1, ACO2, ACOT2, ACP2, ACTB, ACTG1, ADAM15, ADAMTS1, ADAMTS13, ADCY3, ADCY9, ADM, ADM2, ADM5,
AGER, AGO2, AGTRAP, AHRR, AHSA1, AIP, AIRIM, AKR1C1, AKR7A2P1, ALAS1, ALDOC, ALKBH3, ALOX12, ALOX15B, ALS2CL, AMDHD2, AMIGO2, AMZ2, ANAPC15, ANAPC2, ANKRD30BL, ANKRD42, ANKRD52, ANXA2, AOC2,
AP1G2, AP4M1, AP5S1, APBA3, APBB3, APEH, APH1A, APOBEC3C, APOL6, APRT, ARF1, ARF5, ARF6, ARFGAP1, ARFGAP2, ARFIP2, ARFRP1, ARHGAP21, ARHGAP30, ARHGAP35, ARHGDIA, ARL16, ARL4D, ARL6IP4, ARL8A,
ARMCX2, ARMCX3, ARPC4, ARPC4-TTLL3, ARRDC1-AS1, ARRDC4, ARSA, ASB6, ASCC3, ASPSCR1, ATF4, ATF5, ATG101, ATG4B, ATOSA, ATP5MC1, ATP5ME, ATP6V0B, ATP6V1F, ATP6V1G1, ATP6V1G2, ATXN7L3, ATXN7L3B, AUP1, AURKAIP1,
AURKAP1, B3GALT4, B4GALT3, B9D1, BABAM1, BACC1, BACE1-AS, BACH1, BAD, BAG1, BAK1, BANF1, BAP1, BAX, BCKDK, BCL2L1, BCL2L2, BCL2L2-PABPN1, BCL3, BCL7C, BCL9L, BDNF-AS, BET1L, BHLHE40, BICDL1,
BICDL3P, BLOC1S2, BLTP2, BMS1, BRD1, BRICD5, BRMS1, BSDC1, BTBD19, BTD, BTF3, BTG1, BTG2, BTN2A1, BZW1, C10orf95, C11orf68, C17orf58, C18ORF21, C18orf32, C1orf116, C1orf122, C1orf52, C21orf91-OT1, C2orf76,
C3orf18, C6orf163, C6orf52, C6orf62, C7orf25, C8orf33, CA2, CACTIN-AS1, CALM1, CALM3, CALR, CAPN15, CAPNS1, CASKIN2, CATSPER4, CATSPERG, CATSPERQ, CAV1, CAV2, CBR1, CBX4, CBX5, CBX8, CCDC137, CCDC142,
CCDC183, CCDC3, CCDC71, CCL20, CCN1, CCNG2, CCNL1, CCNL2, CCT5, CD24, CD27, CD2BP2, CD63, CD68, CD82, CD9, CDC37, CDC42EP1, CDC42SE1, CDCA4, CDCA5, CDH26, CDIPT, CDK13, CDK2AP2,
CDK4, CDK9, CDKN1B, CEBPB, CEBPD, CELSR1, CENPB, CES2, CFAP126, CFAP251, CFAP57, CFL1, CHAC1, CHCHD5, CHKB, CHKB-CPT1B, CHML, CHMP2A, CHMP5, CHPF2, CHTF18, CIAO1, CIAO2B, CIAO3, CIDECP1,
CIMAP1C, CIRBP, CIRBP-AS1, CITED2, CLASRP, CLDN15, CLDND1, CLHC1, CLP1, CLPTM1L, CLTCL1, CMTM1, CMTM8, CNOT10, CNOT12, CNOT2, CNPPD1, CNTF, COA4, COA6, COG8, COIL, COMMD10, COMMD6, COPE,
COPS6, COPS7A, COPS9, CORO1B, COX4I1, COX5B, COX6A1, COX7A1, COX7C, COX8A, CPT1B, CPTP, CRB3, CREG1, CROCCP2, CSAD, CSK, CSKMT, CSNK1A1, CSNK1D, CSNK2A2, CSRP2, CSTA, CSTB, CSTF2T,
CTAGE7P, CTNNB1, CTSL, CTSV, CUTA, CWC15, CXCL2, CXCL3, CYB561D1, CYB5R1, CYB5R3, CYC1, CYCSP52, CYTH2, DAGLB, DANCR, DAZAP2, DBI, DBNL, DCTN3, DCTPP1, DCXR, DDAH2, DDI2, DDIT3,
DDIT4, DDX20, DDX49, DDX50, DDX51, DDX56, DELE1, DENND2D, DENR, DERL2, DGCR11, DHRS1, DHRS4-AS1, DIDO1, DIS3L, DKFZP586I1420, DLG4, DMAC2, DMWD, DNAAF2, DNAAF4-CCPG1, DNAH3, DNAJA2, DNAJB1, DNAJB12,
DNAJB2, DNAJC17, DNASE1L1, DNPEP, DNTTIP2, DOLK, DPH2, DPH3P1, DPM2, DPRXP4, DQX1, DRAP1, DSE, DUS1L, DUS3L, DUSP1, DUSP12, DUSP23, DUSP3, DUSP6, DUSP7, DVL2, DYNLL2, DYNLT4, DYRK1B,
E2F4, E2F6, EAPP, EBLN2, EBNA1BP2, ECM1, ECT2, EEF1A1, EEF1AKMT3, EEF1B2, EEF2, EEIG1, EFCAB6, EFNA1, EFNA4, EFS, EGFR, EGLN2, EGR1, EHD2, EHMT1, EID3, EIF1, EIF1AD, EIF2B4,
EIF3F, EIF3I, EIF3K, EIF4A1, EIF4A2, EIF4A3, EIF4EBP3, EIF4G2, EIF5, EIF5A, EIF6, ELAC2, ELF3, ELL2, ELMO3, ELOA3BP, ELOA3P, EMC10, EMC8, EMD, ENOPH1, EOLA2, EPB41L4A-AS1, EPPK1, EPS8L2,
ERAL1, ERCC3, ERG28, ERGIC3, ERP29, ERRFI1, ERV3-1, ERVK13-1, ESRP1, ESRRA, ESS2, EWSR1, EXOC7, EXOC8, EXOSC2, EXOSC3, EXOSC4, EXOSC6, EXOSC9, F3, FABP5, FAH, FAM114A1, FAM174C, FAM193A,
FAM220A, FAM229B, FAM32A, FAM50A, FAM89B, FAN1, FANCD2, FANK1, FASN, FASTK, FASTKD2, FAT2, FAU, FBRS, FBXL6, FBXL9P, FBXO2, FBXO22, FBXO22-AS1, FBXO44, FBXO45, FBXO6, FBXW5, FCER1G, FDXR, FEM1A,
FEM1B, FEM1C, FERMT1, FERMT3, FGFRL1, FHDC1, FIBP, FKBP11, FKBP8, FLJ42393, FN3K, FOS, FOSL2, FOXO3B, FPGS, FRMD8, FSCN3, FSTL3, FTH1, FTL, FTSJ3, FUBP3, FXYD3, FYB1, FZD5,
GABARAP, GABARAPL2, GABPB1, GADD45A, GADD45B, GALE, GALNS, GAPDH, GAPVD1, GARIN5A, GAS5, GAS8-AS1, GATC, GDF15, GET3, GFER, GFM1, GFUS, GGA3, GGT6, GHITM, GIGYF1, GJB2, GJB4, GJB5,
GJC2, GLTP, GNA12, GNPTG, GOLGA3, GPAA1, GPHA2, GPN2, GPR137, GPR21, GPS1, GPS2, GPX1, GPX2, GPX8, GRAMD2A, GRAMD4, GRHPR, GRINA, GRK4, GRN, GSDMB, GSTK1, GSTO2, GSTP1,
GTF2F1, GTF2F2, GUK1, GULP1, GZF1, GZMM, H2AZ1, H3-3B, H3C6, HACL1, HACL2, HAPSTR1, HBEGF, HBS1L, HCFC1R1, HCG25, HCG4, HDHD3, HDHD5-AS1, HEATR1, HEBP2, HECTD3, HERPUD1, HERPUD2, HES1,
HES2, HGS, HILPDA, HINT2, HLA-E, HMG20B, HMGB2, HMGN1, HMGN2, HMGN4, HNRNPA1, HNRNPA1P10, HNRNPAB, HNRNPD, HNRNPDL, HNRNPK, HNRNPU, HOMEZ, HOOK2, HPS1, HPS6, HRAS, HSH2D, HSP90AB1, HSP90AB4P,
HSP90B1, HSPA13, HSPA5, HSPA8, HSPA9, HSPB1, HTATIP2, HTRA2, HUS1, HUS1B, HYPK, IARS1, ID1, ID3, IDH3G, IER3, IER5, IFI27L2, IKBKG, IL1B, IL1R1, IL20RB, IL4I1, ILF2, IMP4,
IMPDH2, INAFM1, INF2, INKA1, INKA2, INSIG1, INTS1, INTS11, INTS15, INTS4, IP6K1, IPO4, IRAK1, IRF2BP2, IRF6, IRS1, ISCU, ITGA3, ITGB1BP2, ITPRIP, ITPRIPL2, IZUMO1, JAML, JMJD4, JMJD8,
JRK, JUN, JUNB, KAT14, KAT5, KBTBD3, KBTBD4, KBTBD6, KCNJ14, KCNK6, KCNK7, KCTD4, KDM4D, KDM6B, KHNYN, KHSRP, KIAA0930, KIAA1143, KIF15, KIF2A, KLC1, KLF4, KLF5, KLF6, KLHDC8B,
KLHL21, KLHL32, KLHL42, KLHL9, KRABD2, KRI1, KRT10-AS1, KRT15, KRT16, KRT17, KRT18, KRT19, KRT5, KRT6A, KRT7, KRT8, KRTCAP2, KRTCAP3, KYNU, LAG3, LAMTOR1, LAMTOR4, LAT, LCAT, LCMT2,
LCOR, LDHA, LDHAL6B, LEAP2, LEMD2, LGALS3, LGALSL, LHB, LIAS, LIME1, LIMK1, LIN7C, LINC00235, LINC00261, LINC00273, LINC00294, LINC00471, LINC01963, LINC02210, LINC02878, LINC03124, LLGL2, LMNTD2, LOC100128361, LOC100128398,
LOC100129034, LOC100129361, LOC100130357, LOC100130705, LOC100130899, LOC100131655, LOC100272217, LOC100287042, LOC100288123, LOC100289495, LOC100289511, LOC100335030, LOC100505666, LOC100506314, LOC100506321, LOC100506469, LOC100506472, LOC100506548, LOC100506713, LOC100630918, LOC148413, LOC256880, LOC284009, LOC284080, LOC339874,
LOC401320, LOC554223, LOC646862, LRATD2, LRFN3, LRRC23, LRRC24, LRRC37B, LRRC4, LRRC59, LRRN4CL, LRSAM1, LSM7, LSR, LTBR, LYSET, LYSMD1, LZTR1, MAB21L2, MAF1, MAMDC4, MAN1B1, MAN2A1, MAN2A2, MAN2B1,
MANF, MAP1S, MAP4K2, MAPDA, MAPK13, MARS1, MARS2, MAT2A, MATN1, MAVS, MBD1, MCAT, MCFD2, MCL1, MCM7, MCM9, MDFI, MDH1B, MDM4, MED10, MED11, MED12, MED17, MED18, MED24,
MEPCE, METRN, METTL1, METTL18, MFHAS1, MFSD11, MFSD2A, MGAT5, MICALL1, MIF, MIF4GD, MIR103A2, MIR103B2, MIR106B, MIR107, MIR1181, MIR1182, MIR1206, MIR1224, MIR1228, MIR1229, MIR1231, MIR1234, MIR1236, MIR1237,
MIR1238, MIR1248, MIR1249, MIR125A, MIR1266, MIR1282, MIR1291, MIR1292, MIR1304, MIR1306, MIR130A, MIR1322, MIR135A1, MIR141, MIR144, MIR1469, MIR148B, MIR149, MIR150, MIR1539, MIR17, MIR181A1, MIR181A2, MIR181B1, MIR181B2,
MIR182, MIR186, MIR18A, MIR1910, MIR1914, MIR195, MIR197, MIR1976, MIR198, MIR19A, MIR19B1, MIR200A, MIR200B, MIR200C, MIR203A, MIR203B, MIR205, MIR205HG, MIR20A, MIR21, MIR210, MIR210HG, MIR215, MIR22, MIR221,
MIR222, MIR22HG, MIR23A, MIR23AHG, MIR23B, MIR24-2, MIR25, MIR26A2, MIR26B, MIR27A, MIR2861, MIR29A, MIR29B1, MIR302A, MIR302B, MIR302C, MIR302D, MIR3064, MIR30C1, MIR30E, MIR31, MIR3124, MIR3125, MIR3126, MIR3130-1,
MIR3130-2, MIR3138, MIR3162, MIR3176, MIR3177, MIR3187, MIR3189, MIR3190, MIR3191, MIR3193, MIR324, MIR328, MIR33A, MIR33B, MIR34A, MIR3605, MIR3609, MIR3614, MIR3618, MIR3619, MIR3620, MIR3648-1, MIR3651, MIR3652, MIR3654,
MIR3658, MIR367, MIR3687-1, MIR374A, MIR3911, MIR3912, MIR3916, MIR3928, MIR3940, MIR3944, MIR3960, MIR4253, MIR4257, MIR4260, MIR4263, MIR4273, MIR4289, MIR429, MIR4292, MIR4305, MIR4326, MIR4426, MIR4449, MIR4458, MIR4482,
MIR4492, MIR4517, MIR451A, MIR451B, MIR452, MIR4530, MIR4531, MIR4637, MIR4639, MIR4644, MIR4647, MIR4648, MIR4653, MIR4656, MIR4657, MIR4658, MIR4664, MIR4667, MIR4668, MIR4677, MIR4680, MIR4685, MIR4688, MIR4690, MIR4691,
MIR4695, MIR4700, MIR4701, MIR4706, MIR4709, MIR4712, MIR4721, MIR4723, MIR4726, MIR4728, MIR4729, MIR4730, MIR4732, MIR4743, MIR4745, MIR4746, MIR4749, MIR4753, MIR4754, MIR4757, MIR4761, MIR4763, MIR4800, MIR4802, MIR497,
MIR5047, MIR545, MIR548AA1, MIR548D1, MIR555, MIR558, MIR574, MIR590, MIR593, MIR612, MIR614, MIR621, MIR623, MIR624, MIR634, MIR636, MIR637, MIR645, MIR647, MIR663A, MIR663B, MIR664A, MIR671, MIR7-1, MIR718,
MIR762, MIR769, MIR877, MIR92A1, MIR92B, MIR93, MIR937, MIR941-1, MIR941-2, MIR941-3, MIR941-4, MIR943, MIR99B, MIRLET7A1, MIRLET7A3, MIRLET7B, MIRLET7D, MIRLET7E, MIRLET7F1, MIRLET7G, MIS12, MKNK2, MKS1, MLF2, MLLT11,
MLX, MOAP1, MORN1, MPHOSPH9, MPI, MPP3, MPST, MPV17L2, MPZL2, MRFAP1, MRFAP1L1, MRGBP, MRI1, MRPL11, MRPL12, MRPL15, MRPL20, MRPL28, MRPL3, MRPL36, MRPL39, MRPL41, MRPL42, MRPL43, MRPL46,
MRPL49, MRPL50, MRPL52, MRPL55, MRPL9, MRPS11, MRPS16, MRPS17, MRPS2, MRPS26, MRPS7, MRS2P2, MSH4, MSL2, MSN, MSRB1, MT1X, MTCL2, MTHFD2L, MTRNR2L1, MUL1, MUM1, MUS81, MUTYH, MVB12A,
MYBBP1A, MYC, MYG1, MYL5, MYL6, MYNN, MYPOP, NAB2, NACA, NAT14, NAXE, NBPF10, NBPF15, NCAPD2, NCK2, NCKIPSD, NDOR1, NDUFA5, NDUFA6, NDUFA7, NDUFS1, NDUFS3, NDUFV1, NDUFV3, NEAT1,
NECTIN1, NELFB, NEMP2, NEU1, NFATC2IP, NFKBIA, NFKBIL1, NGDN, NGLY1, NHP2, NIFK, NIP7, NKAPD1, NKIRAS1, NLRP1, NNAT, NOC4L, NOL6, NOL7, NOP10, NOP14, NOP16, NOP53, NOP56, NOP9,
NOTCH1, NOTCH3, NPLOC4, NPM1, NPPA-AS1, NR1H2, NR1H3, NR2C2, NR2C2AP, NRN1L, NSD1, NSMF, NSUN4, NSUN5, NT5C, NTMT1, NUB1, NUBP2, NUCB1, NUCLEOLIN, NUDT13, NUDT16, NUDT8, NUP188, NUPR1,
NXF1, OAZ1, OAZ3, ODAD3, OGFR, OGG1, OPLAH, ORMDL2, OSBPL7, OST4, OTUD6B, OVCA2, OXA1L, OXLD1, OXSM, P2RY11, PA2G4, PAAF1, PABPC4, PACS1, PAK1IP1, PAQR7, PARK7, PATZ1, PCBP1,
PCBP1-AS1, PCDHGC4, PCED1B, PCGF1, PCK2, PCNA-AS1, PCNX3, PCYT2, PDCD2, PDCL, PDLIM7, PDRG1, PER1, PERP, PEX11B, PEX16, PEX26, PFN1, PGAM1, PGBD3, PGM2, PHB1, PHB2, PHF1, PHF23,
PHF5A, PHF7, PHGDH, PHLDA3, PHPT1, PHYKPL, PIAS3, PICK1, PIGK, PIH1D1, PIH1D2, PIK3C2A, PIK3C2B, PIK3R4, PIM1, PIM3, PIP4P1, PIR-FIGF, PITPNM1, PKP3, PLAC8L1, PLAU, PLEKHG4, PLEKHN1, PLGRKT,
PLK2, PLK3, PLP2, PLRG1, PLSCR3, PLXNA1, PMS2CL, PNRC1, POFUT2, POFUT4, POGK, POLD1, POLD2, POLD4, POLDIP2, POLE4, POLG, POLM, POLN, POLR1C, POLR2E, POLR2H, POLR2I, POMGNT1, POP7,
PP14571, PPAN, PPAN-P2RY11, PPCS, PPDPF, PPIA, PPIB, PPIEL, PPIF, PPIH, PPIL6, PPOX, PPP1CA, PPP1R14B, PPP1R15A, PPP1R15B, PPP1R35, PPP1R3D, PPP4C, PRAG1, PRDX2, PRDX5, PRELID3B, PRH1-PRR4, PRKCSH,
PRKD3, PRMT2, PRMT5, PRNP, PRPF31, PRPF38B, PRPF8, PRR22, PRSS8, PSCA, PSMA4, PSMB4, PSMB5, PSMB6, PSMB7, PSMB8, PSMC3, PSMC4, PSMC5, PSMD7, PSMD8, PSME1, PSME3, PTMA, PTP4A1,
PTPRA, PTPRCAP, PUM2, PURA, PURB, PVR, PYCR1, PYCR2, PYGO2, R3HCC1, RAB31, RAB7A, RABGGTA, RABL6, RAC3, RACK1, RAE1, RAN, RANBP1, RANBP6, RANGAP1, RAPGEF1, RAPGEF2, RASSF7, RBIS,
RBM12B-AS1, RBM15B, RBM23, RBM3, RBM42, RBM5-AS1, RBM8A, RC3H1, RCE1, RCOR1, REEP4, RELA, RER1, RETREG2, RFNG, RFX5, RGCC, RGS2, RHBDD1, RHBDD2, RHBDD3, RHOA, RHOB, RHOT2, RHOV,
RIC8A, RILP, RIN1, RING1, RIOX1, RIPK1, RIPK3, RMI1, RNASEH1, RNASEH2C, RNASEK, RNASEK-C17orf49, RND3, RNF181, RNF185, RNF187, RNF20, RNF26, RNF31, RNF7, RNH1, ROBO4, RPL10, RPL10A, RPL11,
RPL12, RPL13, RPL13A, RPL13AP5, RPL14, RPL15, RPL17, RPL17-C18orf32, RPL18, RPL18A, RPL19, RPL22L1, RPL23, RPL23A, RPL24, RPL26, RPL27, RPL28, RPL29, RPL3, RPL30, RPL32, RPL34, RPL35, RPL35A,
RPL36, RPL36A, RPL36A-HNRNPH2, RPL37, RPL37A, RPL38, RPL39, RPL5, RPL6, RPL7, RPL7L1, RPL8, RPL9, RPLP0, RPLP1, RPLP2, RPP25L, RPP40, RPS10, RPS10-NUDT3, RPS11, RPS12, RPS13, RPS14, RPS15,
RPS15A, RPS16, RPS19, RPS19BP1, RPS2, RPS20, RPS21, RPS23, RPS26, RPS27, RPS27A, RPS27L, RPS28, RPS29, RPS3, RPS3A, RPS5, RPS6, RPS6KA4, RPS6KB2, RPS7, RPS8, RPS9, RPSA, RPUSD1,
RRP1, RRP7A, RSRP1, RTF2, RTL6, RTL8C, RWDD1, S100A11, S100A14, S100A16, S100A2, S100A3, S100A6, S100A8, SAC3D1, SACK1G, SACK1H, SAMD1, SAP25, SARNP, SARS1, SARS2, SBDSP1, SBF1, SCAMP3,
SCARNA11, SCARNA12, SCARNA13, SCARNA15, SCARNA16, SCARNA18, SCARNA21, SCARNA22, SCARNA27, SCARNA4, SCARNA5, SCARNA6, SCARNA8, SCARNA9L, SCD, SCNM1, SCYL1, SDC4, SDF2L1, SDF4, SDHAP3, SDHD, SDSL, SEC14L1, SEC61G,
SELENOH, SELENON, SELENOS, SELENOW, SEPHS2, SERBP1, SERF2-C15ORF63, SERINC3, SERINC4, SERPINB1, SERPINB5, SERPINE1, SERTAD1, SERTAD3, SETD1A, SETDB1, SF1, SF3B4, SF3B5, SFN, SFPQ, SFT2D1, SFTPA2, SGPL1, SH3BGRL3,
SH3BP2, SH3BP5L, SH3PXD2B, SHARPIN, SHKBP1, SHMT2, SIK1, SIKE1, SIL1, SIPA1L1, SIRT6, SIRT7, SLC12A9, SLC13A3, SLC20A1, SLC22A13, SLC25A1, SLC25A11, SLC25A3, SLC25A5, SLC25A5-AS1, SLC2A10, SLC33A2, SLC35A4, SLC35B2,
SLC38A2, SLC39A13, SLC39A2, SLC3A2, SLC43A2, SLC46A1, SLC4A1AP, SLC50A1, SLC52A2, SLC61A1, SLC67A1-AS, SLC6A8, SLC9A3-OT1, SLED1, SLMAP, SLMO2-ATP5E, SLPI, SMARCAD1, SMARCD1, SMDT1, SMIM15, SMIM5, SMIM7, SMPD1, SMPD2,
SMUG1, SNAI2, SNAP47, SNAPC2, SNHG1, SNHG12, SNHG14, SNHG15, SNHG20, SNHG29, SNHG32, SNHG7, SNHG8, SNHG9, SNIP1, SNORA1, SNORA10, SNORA11, SNORA11B, SNORA13, SNORA16A, SNORA16B, SNORA17A, SNORA17B, SNORA18,
SNORA20, SNORA21, SNORA22, SNORA24, SNORA25, SNORA26, SNORA27, SNORA28, SNORA2A, SNORA2B, SNORA2C, SNORA30, SNORA31, SNORA32, SNORA33, SNORA36A, SNORA36B, SNORA36C, SNORA38, SNORA3A, SNORA3B, SNORA4, SNORA40, SNORA41, SNORA44,
SNORA48, SNORA51, SNORA52, SNORA53, SNORA55, SNORA56, SNORA57, SNORA5A, SNORA5B, SNORA5C, SNORA6, SNORA60, SNORA61, SNORA62, SNORA63, SNORA64, SNORA65, SNORA66, SNORA67, SNORA68, SNORA69, SNORA70, SNORA70B, SNORA70D, SNORA70F,
SNORA71A, SNORA71B, SNORA71C, SNORA71D, SNORA71E, SNORA72, SNORA74A, SNORA75, SNORA77, SNORA78, SNORA7A, SNORA7B, SNORA8, SNORA80A, SNORA80B, SNORA80E, SNORA81, SNORA84, SNORA9, SNORD10, SNORD100, SNORD101, SNORD102, SNORD103B, SNORD105,
SNORD105B, SNORD110, SNORD116-1, SNORD117, SNORD119, SNORD12, SNORD121B, SNORD123, SNORD126, SNORD127, SNORD12B, SNORD12C, SNORD138, SNORD139, SNORD15A, SNORD15B, SNORD16, SNORD17, SNORD18A, SNORD18B, SNORD18C, SNORD19, SNORD19B, SNORD1A, SNORD1B,
SNORD2, SNORD20, SNORD21, SNORD22, SNORD23, SNORD24, SNORD25, SNORD26, SNORD27, SNORD28, SNORD29, SNORD30, SNORD31, SNORD32A, SNORD33, SNORD34, SNORD35A, SNORD35B, SNORD36A, SNORD36B, SNORD36C, SNORD37, SNORD38A, SNORD38B, SNORD41,
SNORD42A, SNORD42B, SNORD43, SNORD44, SNORD45B, SNORD46, SNORD47, SNORD48, SNORD49A, SNORD49B, SNORD4A, SNORD4B, SNORD5, SNORD51, SNORD52, SNORD54, SNORD55, SNORD56, SNORD57, SNORD58A, SNORD58B, SNORD58C, SNORD59A, SNORD59B, SNORD6,
SNORD60, SNORD61, SNORD63, SNORD65, SNORD66, SNORD67, SNORD68, SNORD69, SNORD7, SNORD71, SNORD72, SNORD73A, SNORD74, SNORD75, SNORD76, SNORD77, SNORD78, SNORD79, SNORD80, SNORD81, SNORD82, SNORD83A, SNORD83B, SNORD86, SNORD87,
SNORD88A, SNORD88B, SNORD88C, SNORD89, SNORD9, SNORD90, SNORD91A, SNORD91B, SNORD94, SNORD95, SNORD96A, SNORD97, SNORD99, SNRNP25, SNRNP70, SNX15, SNX16, SNX17, SNX18, SNX19, SNX33, SOAT2, SOCS3, SOD2, SOX7,
SP4, SPACA6, SPAG8, SPATA25, SPHAR, SPHK2, SPINT1, SPMIP6, SPPL2B, SPR, SPRR1B, SPRTN, SPRYD4, SPSB3, SPTBN2, SRCAP, SRRM2, SRRT, SRSF10, SRSF2, SRSF5, SRSF6, SRSF7, SRXN1, SSBP1,
SSNA1, SSR2, SSR3, SSR4, STING1, STOML2, STON2, STUB1, STX4, SUMO4, SUPT4H1, SUPT7L, SYCE1L, SYF2, SYNCRIP, SYNGR2, SYT7, SYVN1, TACSTD2, TAF10, TAF1C, TAF7, TAF8, TAFAZZIN, TAPBPL,
TARDBP, TAS2R5, TBC1D10B, TBC1D9B, TBCB, TBL2, TBXA2R, TCF20, TCF25, TCTA, TEKT4P2, TELO2, TENT4A, TENT5A, TET3, TEX22, TEX261, TFAM, TFG, TFPT, THAP4, THAP7, THAP7-AS1, THBD, THBS1,
THEM4, THG1L, THOC6, TIGD2, TIMCC, TIMM10, TIMM10B, TIMM13, TIMM21, TIMM44, TIMM8B, TINF2, TLCD2, TMED3, TMED4, TMED9, TMEM115, TMEM116, TMEM127, TMEM134, TMEM141, TMEM147, TMEM14B, TMEM14EP, TMEM161B,
TMEM165, TMEM177, TMEM18, TMEM185B, TMEM203, TMEM208, TMEM216, TMEM219, TMEM223, TMEM234, TMEM250, TMEM45B, TMEM92, TMOD4, TMSB10, TMSB4X, TMX3, TNFRSF12A, TNFRSF25, TNS4, TOE1, TOMM40, TOMM5, TOR1A, TPI1,
TPM1, TPT1, TRAF7, TRAPPC12, TRAPPC14, TRAPPC2L, TRAPPC5, TRIAP1, TRIB3, TRIM28, TRIM4, TRIM56, TRMT112, TRMT2A, TRMT61A, TSACC, TSC22D2, TSNAX, TSNAX-DISC1, TSPAN31, TSPYL1, TSR3, TSSC4, TSSK3, TSSK4,
TST, TSTD1, TTC31, TTC4, TTC41P, TTLL5, TUBA1B, TUBA1C, TUBA4A, TUBA4B, TUBB2A, TUBB4B, TUBB6, TUBE1, TUBG2, TUBGCP6, TUFM, TULP4, TUSC2, TWNK, TXLNA, TXN2, TXNIP, TXNL4B, TXNRD3,
TYRO3P, U2AF1, UBA52, UBA7, UBB, UBC, UBE2C, UBE2I, UBE2S, UBE3C, UBL4A, UBQLN2, UBXN1, UCN, UFM1, ULK3, UNC119, UPP1, UQCRQ, UROD, USF2, USP21, USP46, UTP14C, UTP3,
UXT, VAC14, VAMP2, VAMP5, VAPB, VCPKMT, VEGFA, VMA12, VPS18, VPS25, VTA1, VTI1A, WDR1, WDR11, WDR13, WDR43, WDR53, WDR83, WDR97, WNK4, WRAP73, XBP1, XPO6, YDJC, YIF1A,
YIPF3, YJEFN3, YKT6, YOD1, YPEL3, YRDC, YTHDF1, ZBED10P, ZBED6, ZBTB24, ZBTB3, ZBTB37, ZBTB39, ZBTB45, ZBTB48, ZC3H11A, ZC3H12A, ZDHHC6, ZFAND2A, ZFAND5, ZFAS1, ZFP36, ZFP36L2, ZFP41, ZFPL1,
ZFYVE27, ZGPAT, ZMAT2, ZMIZ2, ZMYND12, ZMYND19, ZNF117, ZNF12, ZNF134, ZNF140, ZNF181, ZNF189, ZNF195, ZNF200, ZNF205, ZNF211, ZNF217, ZNF226, ZNF26, ZNF281, ZNF302, ZNF320, ZNF335, ZNF34, ZNF354B,
ZNF354C, ZNF383, ZNF394, ZNF397, ZNF414, ZNF416, ZNF429, ZNF446, ZNF490, ZNF502, ZNF503-AS2, ZNF510, ZNF528, ZNF542P, ZNF544, ZNF550, ZNF551, ZNF557, ZNF558, ZNF561, ZNF593, ZNF599, ZNF606, ZNF609, ZNF626,
ZNF674, ZNF680, ZNF696, ZNF699, ZNF74, ZNF740, ZNF766, ZNF768, ZNF770, ZNF772, ZNF773, ZNF778, ZNF791, ZNF800, ZNF844, ZNFX1, ZNHIT2, ZNRD2, ZPR1, ZRANB1, ZSCAN12P1, ZSWIM1, ZW10, ZWINT, ZYX
